Synaptic term: synaptic vesicle proton loading
Species: Homo sapiens
Database: SynGO expert annotations, shown on human orthologs
Identifier: GO:0097401
Parent terms: under synaptic vesicle cycle
Child terms with annotated genes: regulation of proton loading (2)

Genes annotated directly (18):
- ATP6AP1 (ATPase H+ transporting accessory protein 1): (Cultured neurons, Over-expression, Antagonist / agonist, Fluorescence recovery after photobleaching) PMID 28793259
- ATP6AP2 (ATPase H+ transporting accessory protein 2): (Cultured neurons, Over-expression, Antagonist / agonist, Fluorescence recovery after photobleaching) PMID 28793259
- ATP6V0A1 (ATPase H+ transporting V0 subunit a1): (Cultured neurons, Over-expression, Antagonist / agonist, Fluorescence recovery after photobleaching) PMID 28793259
- ATP6V0A4 (ATPase H+ transporting V0 subunit a4): (Cultured neurons, Over-expression, Antagonist / agonist, Fluorescence recovery after photobleaching) PMID 28793259
- ATP6V0C (ATPase H+ transporting V0 subunit c): (Cultured neurons, Over-expression, Antagonist / agonist, Fluorescence recovery after photobleaching) PMID 28793259
- ATP6V0D1 (ATPase H+ transporting V0 subunit d1): (Cultured neurons, Over-expression, Antagonist / agonist, Fluorescence recovery after photobleaching) PMID 28793259
- ATP6V0E2 (ATPase H+ transporting V0 subunit e2): (Cultured neurons, Over-expression, Antagonist / agonist, Fluorescence recovery after photobleaching) PMID 28793259
- ATP6V1A (ATPase H+ transporting V1 subunit A): (Cultured neurons, Over-expression, Antagonist / agonist, Fluorescence recovery after photobleaching) PMID 28793259
- ATP6V1B1 (ATPase H+ transporting V1 subunit B1): (Cultured neurons, Over-expression, Antagonist / agonist, Fluorescence recovery after photobleaching) PMID 28793259
- ATP6V1B2 (ATPase H+ transporting V1 subunit B2): (Cultured neurons, Over-expression, Antagonist / agonist, Fluorescence recovery after photobleaching) PMID 28793259
- ATP6V1C1 (ATPase H+ transporting V1 subunit C1): (Cultured neurons, Over-expression, Antagonist / agonist, Fluorescence recovery after photobleaching) PMID 28793259
- ATP6V1D (ATPase H+ transporting V1 subunit D): (Cultured neurons, Over-expression, Antagonist / agonist, Fluorescence recovery after photobleaching) PMID 28793259
- ATP6V1E1 (ATPase H+ transporting V1 subunit E1): (Cultured neurons, Over-expression, Antagonist / agonist, Fluorescence recovery after photobleaching) PMID 28793259
- ATP6V1F (ATPase H+ transporting V1 subunit F): (Cultured neurons, Over-expression, Antagonist / agonist, Fluorescence recovery after photobleaching) PMID 28793259
- ATP6V1G1 (ATPase H+ transporting V1 subunit G1): (Cultured neurons, Over-expression, Antagonist / agonist, Fluorescence recovery after photobleaching) PMID 28793259
- ATP6V1G2 (ATPase H+ transporting V1 subunit G2): (Cultured neurons, Over-expression, Antagonist / agonist, Fluorescence recovery after photobleaching) PMID 28793259
- ATP6V1H (ATPase H+ transporting V1 subunit H): (Cultured neurons, Over-expression, Antagonist / agonist, Fluorescence recovery after photobleaching) PMID 28793259
- CLCN3 (Cl-/H+ antiporter 3): (Intact tissue, Genetic transformation, Whole-cell patch clamp, Biochemical fractionation, Transmembrane transport assay) PMID 11182090

Further genes annotated to more specific terms (2):
- DMXL2 (Dmx like 2)
- SLC9A6 (solute carrier family 9 member A6)
